Riboflavin iModulon
Sulfolobus acidocaldarius DSM 639, iModulonDB, dataset modulome

Category: Vitamin B
Method: independent component analysis of an RNA expression compendium
Expression variance explained: 0.43%

Member genes:
- mtaD_1 (SACI_RS03915): amidohydrolase family protein [Nucleotide transport and metabolism]
- gch3 (SACI_RS03920): GTP cyclohydrolase IIa [Function unknown]
- ribH (SACI_RS03925): 6,7-dimethyl-8-ribityllumazine synthase [Coenzyme transport and metabolism]
- Saci_0821 (SACI_RS03930): riboflavin synthase [Coenzyme transport and metabolism]
- ribB (SACI_RS03935): 3,4-dihydroxy-2-butanone-4-phosphate synthase [Coenzyme transport and metabolism]
- csbC_1 (SACI_RS04990): MFS transporter [Amino acid transport and metabolism]
